# xenobiotic metabolic process

Organism: Xenopus tropicalis
Source: Gene Ontology annotations
Aspect: biological process
Evidence codes: IBA biological aspect of ancestor; IEA electronic annotation

The chemical reactions and pathways involving a xenobiotic compound, a compound foreign to the organism exposed to it. It may be synthesized by another organism (like ampicilin) or it can be a synthetic chemical.

Genes annotated directly (2):
- ahr (aryl hydrocarbon receptor): acts upstream of or within, IEA
- ahrr (aryl-hydrocarbon receptor repressor): acts upstream of or within, IEA

Genes annotated directly: involved in, IBA (71):
- cyp2a6.5 (cytochrome P450 family 2 subfamily A member 6 gene 5)
- cyp2k6.3 (cytochrome P450 2K6 gene 3)
- LOC100492603 (dimethylaniline monooxygenase [N-oxide-forming] 2-like)
- XB5880541 (cytochrome P450 2C31-like)
- cyp2b6 (cytochrome P450 family 2 subfamily B member 6)
- XB5798854 (uncharacterized XB5798854)
- cyp2k1.7 (cytochrome P450 2K1 gene 7)
- XB5769266 (uncharacterized XB5769266)
- LOC100494900
- LOC100495200
- LOC100491773 (cytochrome P450 2K1)
- LOC101731511 (cytochrome P450 2D6)
- LOC100494106 (cytochrome P450 2D20)
- cyp2a6.3 (cytochrome P450 family 2 subfamily A member 6 gene 3)
- LOC105945483 (cytochrome P450 2J6)
- XB5848842 (cytochrome P450 2K1)
- cyp2c8l (cytochrome P450 family 2 subfamily C member 8 like)
- LOC116406635
- LOC100491603
- MGC69353 (cytochrome p450 related MGC69353)
- cyp2k4.4 (cytochrome P450 family 2 subfamily k member 4 gene 4)
- fmo2 (flavin containing dimethylaniline monooxygenase 2)
- LOC100497899 (cytochrome P450 2C20)
- cyp2a6.6 (cytochrome P450 family 2 subfamily A member 6 gene 6)
- LOC116406636
- MGC108322 (MGC108322 protein)
- cyp2f1.2 (cytochrome P450 family 2 subfamily F member 1 like gene 2)
- MGC69416 (MGC69416 protein)
- cyp2a6.8 (cytochrome P450 family 2 subfamily A member 6 gene 8)
- LOC100492165
- cyp2j2 (cytochrome P450 family 2 subfamily J member 2)
- cyp2g1 (cytochrome P450 family 2 subfamily G member 1)
- cyp2a6.4 (cytochrome P450 family 2 subfamily A member 6 gene 4)
- cyp2a13l (cytochrome P450 family 2 subfamily A member 13 like)
- cyp2u1 (cytochrome P450 family 2 subfamily U member 1)
- cyp2k1.8 (cytochrome P450 2K1)
- LOC105947503 (cytochrome P450 2K6)
- MGC89174 (MGC89174 protein)
- cyp2w1l (cytochrome P450 family 2, subfamily w member 1 like)
- cyp2d6 (ytochrome P450 family 2 subfamily D member 6)
- cyp2c8 (cytochrome P450, family 2, subfamily C, polypeptide 8, gene 1)
- cyp2a6.7 (cytochrome P450 family 2 subfamily A member 6 gene 7)
- XB5761350 (cytochrome P450 2B4-like)
- cyp2j6l (Cytochrome P450 family 2, subfamily J, polypeptide 6-like)
- LOC100497808
- cyp2w1 (cytochrome P450 family 2 subfamily W member 1)
- LOC100495359 (cytochrome P450 2D15)
- cyp2f1l (cytochrome P450 family 2 subfamily F member 1 like gene 1)
- LOC116406634
- fmo1 (flavin containing monooxygenase 1)
- XB5919979 (provisional ortholog of cytochrome P450, family 2, subfamily c, polypeptide 55)
- cyp2k6.2 (cytochrome P450 2K6 gene 2)
- cyp2r1 (cytochrome P450 family 2 subfamily R member 1)
- LOC100036663
- LOC101732279
- LOC100494435
- cyp2k4 (cytochrome P450 2K4 gene 1)
- cyp2c37 (cytochrome P450, family 2. subfamily c, polypeptide 37)
- LOC100494741
- cyp2j6 (cytochrome P450, family 2, subfamily j, polypeptide 6)
- cyp2k1.3 (cytochrome P450 2K1 gene 3)
- cyp2f1 (cytochrome P450 family 2 subfamily F member 1)
- cyp2e1.2 (cytochrome P450 family 2 subfamily E member 1 gene 2)
- LOC100145323
- LOC100490986
- cyp2a6.2 (cytochrome P450 family 2 subfamily a member 6 gene 2)
- cyp2ac1 (cytochrome P450 family 2 subfamily AC member 1)
- cyp2c19 (cytochrome P450 family 2 subfamily C member 19)
- LOC100489408 (dimethylaniline monooxygenase [N-oxide-forming] 2)
- cyp2c8.2 (cytochrome P450, family 2, subfamily C, polypeptide 8, gene 2)
- LOC100145285

Further genes annotated to more specific terms (3):
as3mt, as3mt.2, acaa1

Identifier: GO:0006805
Synonyms: xenobiotic metabolism
Parent terms: is a metabolic process; part of cellular response to xenobiotic stimulus
Child terms with annotated genes: arsonoacetate metabolic process (2); xenobiotic catabolic process (1)
